Compounds and their targets, Probes & Drugs
Organism: Homo sapiens
Each line gives the genes, then the name.

IL1B (inhibitor); RRM2 (inhibitor); ATP6V1B2 (inhibitor) -> Gallium nitrate
IL2 (biochemical pActivity 10.54) -> DISOGLUSIDE
IL2 (biochemical pActivity 6.92); RAB9A (biochemical pActivity 5.8); NPC1 (biochemical pActivity 5.8) -> ONONIN
IL2 (biochemical pActivity 7.45); TNF (biochemical pActivity 5.74) -> Calycosin-7-O-β-D-glucoside
IL2 (biochemical pActivity 8.59) -> Nuezhenide
IL2 (covalent) -> PD193515
IL2 (covalent) -> PD193519
IL2 (covalent) -> PD193521
IL2 (inhibitor) -> SP4160
IL2RA (antagonist); IL2RB (antagonist); IL2RG (antagonist) -> Ro26-4550
IL2RA (biochemical pActivity 4.43) -> PD146814
IL2RA (biochemical pActivity 4.52) -> PD146208
IL2RA (biochemical pActivity 4.7) -> PD146127
IL2RA (biochemical pActivity 5.0) -> PD147934
IL2RA (biochemical pActivity 5.0); IL2 (inhibitor; biochemical pActivity 5.22) -> SP2456
IL2RA (biochemical pActivity 5.09) -> PD145274
IL2RA (biochemical pActivity 5.37) -> PD070751
IL2RA (biochemical pActivity 5.46) -> PD147362
IL2RA (biochemical pActivity 5.7) -> PD145271
IL2RA (biochemical pActivity 6.22) -> PD147527
IL2RA (biochemical pActivity 6.4) -> PD146319
IL2RA (biochemical pActivity 6.7) -> PD147904
IL2RA (biochemical pActivity 7.87); IL2 (biochemical pActivity 7.22) -> SP4206
IL4 (biochemical pActivity 5.75; cellular pActivity 5.51) -> IL-4-inhibitor-1
IL5 (cellular pActivity 4.58) -> budesonide
IL5 (cellular pActivity 4.97) -> SOPHORICOSIDE
IL6 (biochemical pActivity 6.68); TNF (biochemical pActivity 4.9) -> BERGENIN
IL6ST (cellular pActivity 5.23); STAT3 (cellular pActivity 5.23) -> LMT-28
ILES (biochemical pActivity 6.04); LARS1 (biochemical pActivity 7.8) -> PD086315
ILES (biochemical pActivity 7.65); IARS1 (biochemical pActivity 7.01) -> PD102506
ILK (biochemical pActivity 5.4; cellular pActivity 5.4) -> PD176409
ILK (biochemical pActivity 5.8; cellular pActivity 5.8) -> PD241760
ILK (biochemical pActivity 6.7; cellular pActivity 6.7) -> PD176407
ILK (biochemical pActivity 7.4; cellular pActivity 7.4) -> DRM-02
ILK (biochemical pActivity 7.7; cellular pActivity 7.7) -> PD176408
ILK (biochemical pActivity 8.0; cellular pActivity 8.0) -> PD218268
ILK (inhibitor; biochemical pActivity 6.22) -> ILK-IN-2
ILV2 (biochemical pActivity 6.9) -> CHLORSULFURON
ILV2 (biochemical pActivity 7.29) -> Sulfometuron-methyl
ILV2 (biochemical pActivity 7.5) -> Pyrazosulfuron-ethyl
